Fli1 (Fli1 proto-oncogene, ETS transcription factor) (part 5 of 5)
Mus musculus, TFLink, small- and large-scale evidence

Targets, continued:
Spg21, Nenf, Trim9, Romo1, Defb28, Katnbl1, Or1ad1, Pus7, Mvb12a, Dbil5, Atp9a, Nf1, Sp110, Epc2, B4galt7, Zbed4, Cep83, Lrrc25, Ccdc50, Slc39a9, Lsm4, Sdha, Rasd1, 4930442H23Rik, Tbc1d5,
Zfp229, Vrk3, D330020A13Rik, Cpeb2, Ptpa, Oxtr, Zp1, Nde1, Mrps23, Zfp758, Shq1, Taf11, Ndn, Dad1, Arl15, Ptrh1, Nrarp, Jam3, Cep57l1, Fam50a, Daglb, Zfp275, Nanos3, Ifi209, Vmn2r78,
Ncf2, Tubb2a, Zfp322a, Frg1, Col8a2, Dedd2, Postn, Napsa, Ddx19a, Prss36, Thbs4, Tnks, Map3k7, Or13p4, Sel1l3, Emc1, Ddx39a, Klhl3, Bnip3, Rgs12, Cnp, Pcp2, Mkln1, Dus1l, Gss,
Trappc5, Cdc42se1, Aqp1, Anxa6, Heg1, Svip, Gas7, Abcc6, Cadm3, Tomm6, Ano2, Galnt18, Gpr132, Ift70a2, Vwa3b, Ca4, Hcn2, Mprip, Slc22a3, Samd11, Cdk10, Cdca5, Hnf1a, Mcmbp, Ift57,
Rmdn3, Ints12, Selenbp1, Cacng8, Aldh6a1, Coa5, Nomo1, Nubp1, Mroh3, Elovl7, Ids, Mapre2, Tln2, Lrig2, Dao, Gng12, Dhrs7, Col1a1, Med4, Fscn1, Jmy, Slc30a2, Tars2, Gm28047, Rin1,
Adgrg5, Itga6, Trim56, Fbxo8, Clec1a, Ces1e, Det1, Slc22a14, Gpr180, 4930595D18Rik, Qtrt2, Snx7, Hyal1, Pcna, Mab21l2, St6galnac6, Gucy2d, Cdc25b, Ltb, Galnt11, Adat1, Tubb2b, Itih4, Ap4s1, Qpctl,
Vmn1r69, Slc2a13, Emc8, Rusc1, Ighv1-52, Zbtb46, Rnf144a, Bcl7b, Pam, Gjb5, Or4a74, Casp3, Anapc10, Gm26620, Gm8127, Rabepk, Tgtp2, Txk, Nagk, Plk2, Kti12, BC048562, 3300002I08Rik, Gja8, Cntn1,
Tm9sf4, Csnk1e, Spint1, Mafg, F3, Rasef, Serpinf1, Ccdc122, Cd53, Neu2, Mtcl2, Ptprr, Slc6a13, Lcn2, Casp2, Cat, Smdt1, Grb14, Polq, Lrrc51, Lig1, Sgip1, Ppfia3, Nudt12, Gm10135,
Tbc1d23, Taok2, Eloc, Slc37a2, Uggt2, Ffar4, Txndc11, Blm, Rcn3, Snrk, Nrde2, Tmco6, Psmd10, Cspg5, Nmrk1, Glyr1, Tram2, Cep44, Hspb1, Spon2, Fancl, Cit, Mki67, 4930544L04Rik, Cuta,
Drd5, Rergl, Atic, Psmb7, Macir, Ccdc13, Pgls, Cfl2, Hpca, Dipk2b, Tango6, Pakap, Gtf2a1l, Gtf2b, Fhip2a, Gm17535, Dock1, Cd46, Adam2, Cacng5, Tor1aip2, Cacng1, Gas2, Mon1b, Ddah1,
Tjp1, Or51g1, Rfk, Clec2d, Ccdc39, Doc2b, H2-Ab1, Srp68, Pcgf6, Ppp4r3a, Sel1l, Ppcdc, Mettl3, Nit1, Atf7ip, Aldoa, Kars1, Htatsf1, Fam149b, Farsb, Rps19, Chchd2l2, Tdrd9, Ppil6, Ace,
Pdcd6ip, Snrpd1, Degs1l, Vmn1r33, Anxa8, Kif2c, Vmo1, Ubqln1, Cd200r1, Ly6g6e, Tmem62, Zmat3, Vmn1r46, Myg1, Gria1, Sting1, Nptxr, Spink1, Tgm5, Tmem117, Ostm1, Bcas3, Dusp28, Nup50l, Snrnp40,
Ms4a3, Ing4, Crisp2, Cpa6, Igkv8-28, Dda1, Rtca, Slc38a3, St6galnac1, Chrng, Idua, Cryl1, Inava, Efs, Ift88, Klhdc3, Cyth2, Fancd2os, Trim80, Abcc5, Acads, Traj28, Med16, Slc17a5, Bet1l,
Dennd4a, Phykpl, Setd5, Map10, Oog4, Or4c127, Egr1, Ttyh3, Slc13a1, Neurl2, Bik, Dcun1d1, Coq2, Phxr2, Ugcg, Timm10b, Fcsk, Thnsl1, Slc35f5, Adpgk, Slc9a7, Arhgap31, Frrs1, Col9a1, Clec12a,
Erich1, Man1b1, Sord, Arhgap30, Bsn, Kbtbd2, Dyrk2, Etf1, Cplx3, Xpo4, Trmt2b, Nfs1, Lpcat4, Gm43552, Rad17, Zfp706, Nt5c1a, Krtap29-1, Or6p1, Plbd2, Pwwp3a, Carhsp1, Gm5464, C1qbp, Gab2,
Dpy19l1, Erich3, Rspo1, Trav6-3, Grhl1, Smc5, Copz1, Dnajb12, Deptor, Fam32a, Rab5a, Tmem215, Efr3b, Crtc2, Lgi4, Trh, Arhgef1, Zup1, Lrp4, Il1rl1, Krt16, Gimap8, Haspin, Anapc2, B430305J03Rik,
Adam5, Mettl2, Lefty1, Foxn2, Psen2, Rnf157, Pdpk1, Atf1, Myom1, Hoxc4, Nudt9, Gbp7, Qtgal, Leo1, Invs, Scml4, Rbm10, Pxt1, Ikzf2, C1d, Sbk1, Zfp960, Ca13, Sptlc1, Ccng2,
Rassf5, Stxbp5, Fam174c, Krt7, Mrpl2, Ubiad1, Fbxl14, Or10ak8, Or10p22, Csf2, Cep85l, Ccdc63, Thada, Retsat, Ccz1, Camkv, Gcnt4, Il5, Asb13, Mxd3, Naa12, Rsph10b, Ighv1-66, Nlrx1, Vamp9,
E030030I06Rik, Ppm1b, Golga7, Tmem179, Engase, Itpripl2, Sumf2, Senp2, Bcl10, Chmp4c, Vwa3a, Tcea2, Endod1, Eid1, Wwc1, Catsperg1, Fam234b, Mrps14, Lysmd2, Coq10b, Cfap53, Nudt17, Smpd3, Lmtk3, Hps1,
Zc3h4, Leprotl1, Tfap4, Lyplal1, Lrp11, Mif, Dmrtc2, Strada, Prdx2, Azin1, Rabl2, Vps13d, Trmt1, Rrbp1, Sypl1, Dgke, Pla2g2c, Ssu72, Glrp1, Nxt1, Ets2, Prkag2, Rdh12, Fggy, Mapkapk5,
Galc, Zfp30, Rtkn2, Plp2, Kcnq5, Bccip, Zfp583, Pcnx1, Slc12a9, Cdc20, C1qtnf4, Fbn2, Sec61a2, Wdtc1, Cfap20, Atr, Tmem271rt, Nus1, Fasl, Wrap53, Cpsf4l, Ankrd40, Rin3, Actl7b, Virma,
Rigi, Pxdc1, Hmcn2, Galr1, Rhou, Abl2, Gzf1, Asf1a, Borcs8, Arhgap28, Qprt, Fgg, Angpt2, Slc7a2, Vkorc1l1, Mvd, Tmem164, Ttc36, Catsperd, Tmem14a, Klhl2, Arl5a, Brd10, Gp6, Ilk,
1700109H08Rik, Rab4b, Tbp, Lemd2, Tert, Mrpl4, Zfp26, Ptgdr2, AU041133, Tor1a, Ccdc192, Phlpp2, Plekhb2, Gtf3c1, Maml1, Eif2b4, Grifin, Ankrd50, Pofut4, Dnaja2, Klhl36, Adra1d, Rprd1a, Socs1, Tpd52l2,
Zfp936, AW146154, Ripor2, Slc60a2a, Cnppd1, Traf7, Ergic2, Or5m3, Fcgr1, Obsl1, Spata17, Chic1, Ddrgk1, Olfm2, Dnah7b, Cep250, Bnip1, Caml, Slc26a9, Gm12117, Sirt4, Esrra, Alx1, Trim28, Gnaq,
Slc39a1, Trav16d-dv11, Plag1, Or2r2, Nfam1, Clec4a1, Ralgds, Pdzd2, Eef1b2, Cltc, Vax2, Rgs9bp, Or5m13, Nos1ap, Micos13, Zfp428, Pcmt1, Fkbp7, Grm6, Ppp2r5b, Spn, Dazap1, Bmx, Spred2, Tmem147,
Bbs9, Sike1, Ptprd, Zfp36l1, Ankle2, Vps13c, Hgsnat, Lmbr1, Lifr, Trim6, Or8b8, Poc1a, Spns2, Sh2b2, Trim10, Arhgef16, Ldlrap1, Trappc4, Ube2g2, Eno1, Slc28a1, Ccn5, Pgap4, Carinh, Sertad4,
Cep152, Dmd, Ppp1r1b, Cdt1, Ska3, Flrt2, Lacc1, Trav14d-3-dv8, Sec11c, Rhoq, Hoga1, Psd2, Ankrd68, Ighv1-67, Clmn, Cyp7b1, Magoh, Dusp12, Nsl1, Csf3r, Sgpp2, Haao, Mpzl2, Slc6a12, Anks3,
Il18r1, Prkab1, Dvl2, Arrdc3, Ggnbp2, Lmbrd1, Snx6, Ankrd42, Tbc1d17, Tomt, Oasl2, Fignl1, Armh4, Susd4, Spout1, Cdc123, Baiap2, Tmem214, Ifi27, Dgkq, Mras, Atp5mc3, Cd209e, Ftdc1, Ppp1r16a,
Uts2, Foxc1, Gm10722, Etv3, Atp6v0b, Sh2d2a, Heatr6, Inhbc, Rgs6, Eml3, Cfl1, G6pc1, Kank2, Wdr13, Tbl2, Noazfp, Nab2, Kcna7, Nrf1, Birc2, Tmem59, Tmtc3, Fndc3b, Arnt, Myct1,
Pogz, Hcrtr2, Slc6a21, Uqcrfs1, Eral1, Scamp1, Stfa3, Maged1, Gzme, Chpf, P2ry6, Nsmaf, Gp9, 6820408C15Rik, Diaph1, Chdh, Pde4d, Abcc12, Rcc1l, Ndufb9, Arhgap9, Ighv6-5, Nacc2, Zfand4, Huwe1,
Gm20509, Slc22a5, Fnbp1l, Npepl1, Atp1a1, Hoxa11, Casp8ap2, Rhbdd1, Fgf9, Rac2, Tmem212, Id4, Syne3, Gm10406, Pign, Cops5, Gm21985, Rrm1, Ccl26, Ighv1-76, Gmcl1, Dnah14, Zfp984, Rasl11b, Orm3,
Pidd1, Hpn, Zfp946, Mrpl35, Nthl1, Otud7b, H6pd, Aldh3a2, Zfp449, Pigp, Map2k3, Fbxo16, Ankrd16, Samd1, Foxa1, Vmn2r83, Asf1b, Pop7, Trac, Wdr37, Atp2a1, Lrrc47, Ahi1, Phf24, Lrrc24,
Fbxw2, Nkapl, Triap1, Commd1, Slc30a4, Timm17b, Rnf145, Pura, Dhx30, Lancl2, Spink2, Apip, Gsap, Dhdds, Map6d1, Clhc1, Cemip, Lsm14b, Hic2, Fbxo15, Ddx39b, Ugp2, Ptpn14, Pou3f4, Csf2ra,
Mdfi, Rpl9, Gm8113, Cmtm6, Xab2, Zfp523, Edn1, Ncf4, G3bp2, Fam219b, Rnf217, Caprin2, Bax, Gtsf1, Rbbp8, Mogs, Rimbp3, Ackr4, Set, Erc2, Mroh6, Mrtfa, Xrn2, Asxl3, Adgrg2,
Ppp1r15b, Drc1, Ruvbl1, Rimbp2, Pex26, Kcnma1, Cstf2, Tfcp2, Appbp2, Agbl5, Mri1, Hunk, Kif20b, Grp, Lrp1, H2al1o, Xpo5, Rps23rg1, Fgf12, Dpf1, Jsrp1, Gnpnat1, Khnyn, Lingo1, Ado,
Noxred1, Dll4, Spc25, A2ml1, Phf13, Stip1, Mtbp, Syp, Pck2, Mtfr1l, Pfn4, Nemf, Nudcd2, Vps45, Fbxl15, Phkg1, Cntfr, Nts, Tlr12, Dnase1l1, Snx13, Klhdc8a, Cul4b, Cibar2, Spice1,
Or9s23, Galr3, Aplf, Zfp715, Abcc2, BC024139, Arhgef7, Bicd1, Sprtn, Rdh14, Layn, Ca5a, Apool, Caln1, Polr1a, Fbxo41, Ythdf1, Tbc1d9b, Schip1, Sdhaf4, Bag1, Atm, Ocstamp, Tcf25, Rbm12b2,
3110001I22Rik, Evpl, Nbr1, Gmeb1, Afg3l2, Tmtc2, Ighv11-2, Actrt3, Casp4, Ccdc43, Ttc33, Fam107a, Aup1, Apba2, C1ql4, Gstm4, Ercc3, Trpm6, Dtx3l, Spart, Sack1f, Trappc3l, Entr1, Gramd1b, Skap2,
Rbm48, Zfp9, Fosl1, Gpr12, Nos3, Col11a2, Ipo9, Eno2, Tas2r113, Dram1, Ttll9, Spns3, Pitx2, Nid2, Ptdss2, Elp6, Adgra1, Fbxw17, Lyz2, Grk6, Umps, Mpc1, Zdhhc9, Tmprss3, Mgp,
Ccdc127, Ccl12, Irf5, Ankrd34a, Rsrc1, Dars1, Cep63, Commd3, Cacna2d1, BC025920, Cct3, Carf, Ube2n, Cln6, Ccl7, Dicer1, Pcdh1, Omt2a, Notch4, Dhx35, Krtap1-3, Spsb3, Steap3, Cramp1, Rnf10,
Kirrel3, Dip2c, Zfp62, Usp31, Spata1, AY074887, Spink4, Ptov1, Tnfaip6, Brca2, Mccc2, Tmigd1, Sparcl1, Baiap2l1, Nnmt, Zfp747l1, Adra2c, Ndufa2, Lrrcc1, Tarbp1, Zfp7, Rd3l, Rasl10b, Rnf34, Ifnar2,
Ccdc14, Tmem81, Birc6, Zfyve28, Pdhx, Galnt12, Oprk1, Wif1, Tie1, Snap47, Slc4a4, Cbarp, Arl6ip6, Rad18, Gpr161, Fam111a, Traip, Ccl27a, Lrp5, Dtnb, Slco2b1, Cox10, Vstm2b, Tox, Clip2,
Slc8a3, Ddx18, Pou4f2, Dnai7, Mrps10, Ghr, Comtd1, Col5a3, Kcnh3, Cntn4, Ppm1m, Ubtd1, Saa3, Shisa2, Gm28305, Grpel2, Foxf1, Cox15, Lpin2, Nxph1, Setdb2, Gng11, Slc25a16, Pals1, Mrpl39,
Fndc3c1, Med21, Or10j3b, Slc25a33, Tcea1, Camp, Ska2, Tek, Socs5, Gm17174, Izumo1r, Septin12, Kiaa0895, Abca1, Tmcc3, Vps39, Syt13, Tbc1d31, Acy3, Zfp974, Eif4a3, Atxn10, Scd2, Pus10, Jakmip3,
Ppp6c, Mfap3, Irag1, Naa25, Map3k8, Necap1, Ifnl2, Smarcd1, Vapa, Taf4, Zbtb10, Hacd3, Gm10337, Gstm7, S100a9, Tmem87b, Tmed9, Macroh2a1, Dnajc19, Ephb2, Fbxo27, Pnpla8, Gm973, Npy4r, Il31,
Fam185a, Ppm1e, Rpl31, Nodal, Rabgef1, Ifih1, Klk1b11, Sowahc, Pi4ka, Ly6m, Clp1, Grap, Rps12, Kif14, Cpne7, Krtap12-21, Rhcg, Ccdc141, Zmat4, Ndufb8, Isl2, Plxna4, Cysltr2, Mtfr2, S100a8,
Rbbp7, Slc31a2, Ccdc73, Rgs18, Srms, Cox4i2, Kdelr1, Arid3c, Asb2, Terf2, Zbtb35, Abcb6, Il15ra, Tbrg4, Lins1, Upk1a, Exoc3l4, Scimp, Rpgr, Mims1, Slc25a44, Gtf2e1, Zfp518a, Rpl35a, Trib2,
Pigyl, Supt20, Gpr137c, Zfp541, Nmnat1, Slc44a1, Plcb4, Igsf6, Ifi47, Gabra4, Foxk2, Stx19, Xkr8, Clec5a, Nat8l, Col11a1, Dnah1, Zfp81, Or8k3, Fgf5, Psd3, Prmt9, H2ac8, Mkrn3, Traj17,
Cdca8, Psme3ip1, Slc7a1, Hilpda, Rab24, Usp1, Eapp, Gltp, Efnb1, Med15, Tarm1, Map3k9, Arg1, Atxn3, Pcnx4, Spef2, Usp46, Scube3, Basp1, Poln, Parvb, Ppie, Tmem179b, Iqgap1, Nfix,
Rbbp6, C5ar1, Kif2a, Mad1l1, Padi2, Nsdhl, Smyd5, Frmd4a, Enox2, Ogt, C1qtnf12, Lingo3, Siglecg, Pfkl, Rhd, Slc20a2, Zbtb49, Lsr, Prg3, Ctsz, Rtcb, Pdha1, Dalrd3, Gpr150, Rab4a,
Peg3, Arl4a, Il10ra, Taar5, Pbld2, Celsr2, Bpifb4, Maneal, Pik3cg, Pcdha5, Krt39, Mcrip2, P4hb, Nck1, Rnf149, Gm10401, Cct5, St6gal2, Pitx3, Grhpr, Ranbp1, Pzp2, Map2k6, Zfp839, Dapp1,
Sap30bp, Spta1, Eif1, Rundc3a, Rbm20, Ralgps2, Pin1, Mrpl10, Gm20715, Arih2, Amacr, Myoz3, Fastkd1, Sbp, Gpr26, Zfp457, Slc25a17, Crim1, Pole4, Gpr19, Mgat4b, Smad6, Mroh2a, Ctrc, Rabep1,
Stag2, Erich6b, Bhlhb9, Nfkbid, Zfp39, Grm1, Efcc1, Dync1i2, Vopp1, Fancg, Gnpda1, Prom2, Npy1r, Tet3, Vps26a, Hoxb2, Wdr43, Tubb1, Cyp27a1, Traj13, Csrp2, Gm20695, Nom1, Shroom2, Akr1d1,
Ccl1, Slc6a20a, Fbxl3, Gm3625, Pigh, Lipn, Tpk1, Nemp2, Traj2, Slc35e4, Psg29, Rft1, Mapk9, Mst1, Cnot4, Scn1b, Mindy1, Lgals7, Trim67, N4bp3, Igf2bp2, Doc2g, Pctp, Muc4, Oxr1,
Acat1, Idnk, Retreg2, Ankrd34b, Lims2, Eps8, Usp43, Ms4a20, Cep68, Parp11, Fam184a, Defb33, Zan, Ube2d2a, Amigo3, Ints10, Pacs1, Eci2, Lipc, Jade1, Gpsm1, Myo18a, Klhl24, Kif1b, Rapgefl1,
Cdnf, Carnmt1, Cd5l, Taf8, Kank1, Dedd, Mgarp, Atp1a2, Podxl, Col25a1, Nsun5, Rhod, Sp1, Slc50a1, Epha1, Tars1, Cstf3, Relb, Pik3ca, Hdhd2, Il17rb, Npc1, Mid2, Ghdc, Nagpa,
H3c2, Spsb2, Rps14, Stk24, Atg12, Aff4, Csnk1g1, Trip12, Nfu1, Ccdc9b, Cwh43, B3galnt2, Siglec5, Nipal2, Eml6, Zim1, Csn3, Taf3, Wwc2, Hmox1, Rsl24d1, Slc17a6, Cmpk1, Trmu, Prdm1,
Peli1, Cracdl, Scn9a, Lrrc23, Lhx9, Tgs1, Epn1, Lxn, Myd88, Atp5pb, Ppp6r3, Adamts14, Mrpl40, Kcna4, Zmym2, Dgka, Zpld2, Tspan6, Slc30a8, Jam2, Wdr54, Kremen2, Trim44, Acer2, Foxp2,
Slc9a2, Fam91a1, H2-T10, Tmem120b, Hnrnpul1, Trappc11, Zfp142, Ltbp4, Rps9, Ttll8, Rab44, Ms4a7, Pde1b, Thy1, Unc5b, Rhbg, Steap2, Mrps6, Tmem106a, Cchcr1, Rybp, Mmp28, Bpnt2, Tac4, Pusl1,
Fam78a, Bloc1s2, Cd70, Cd300ld, Ptk2b, Diaph2, Zfp872, Serpini1, Lamtor1, Cirsr, Cldn14, Tchhl1, Rad50, Ktn1, Aldh1l1, Tbc1d2b, Srd5a1, Eny2, Cpe, Cep112, Gm5784, Ggt5, Dyrk1a, Mettl9, Atp6v1d,
Ttc34, Cd300lf, Cpne3, Cwc22, Acvr2a, Lhx2, Zfp91, Col9a3, Cnksr3, Thg1l, Naa38, Zfp654, Dynlt2b, Tdg, Plcd1, Rtl8c, Or10p1, 2610008E11Rik, Stk32c, Ssx2ip, Fam81a, Dis3l, Dock6, Dmrt2, Tbcd,
Arhgap27, Mapk8ip2, H2-Q7, Gm10999, P2ry2, Primpol, Rpl12, Fdx1, Snx29, Cdh7, Far1, Neurl1a, Prss54, Lhx3, Ndufa8, Hps3, Traj39, Gm15446, Grk1, Cdc14b, Sit1, Atg3, Dtymk, Got2, Ins2,
Ccdc93, Pcbd1, Mospd1, Gapdhs, Mapk1ip1, Matcap1, Smarcb1, Zmynd10, Ezr, Mfsd11, Lhpp, Pigz, Stpg4, Capn5, Tmem203, Spag7, Dlgap1, Nobox, Cstf2t, Tmem200b, Zswim4, Cryzl1, Zfp213, Mt4, Slc25a26,
Pik3c2b, Spata2l, Tpd52l1, Rpl7, Rbm11, Hhip, Prdm13, Ccs, 4931422A03Rik, Lrch4, Map4k2, Reep5, Cdh13, Gm9747, Ambra1, Chic2, Tubb4b, Gm10188, Slk, Chd5, Glis1, Pip4p1, Eif2ak2, Pank1, Hmgxb3,
Oas1f, Ilf3, Dnmt3a, Patz1, Tmem150b, Acad11, Gm49486, Il16, Zfhx2, Mier2, Fancd2, Trappc3, Ptgds, Adamts2, Mknk1, Gna13, Zcchc3, Wfs1, Fancb, Tdrd3, Mrpl12, Myo10, Rab3d, Hormad2, Cxcl1,
Fah, Nexn, Rtkn, Yipf2, Zfp553, Sec16b, Lrrc17, Dhcr24, Fubp1, Ppfibp2, Itpa, Ifrd1, Trpt1, Pqbp1, Copg2, Slc5a9, Emc7, Sowaha, Ncam1, Bmpr1a, Bend3, Fhip2b, Ctnna3, Insr, Gpbp1,
Kcnmb4, Htatip2, Tmem87a, Alg5, Or4b12, Zfp763, Wdr74, Cks1b, Lage3, Fam216b, Zfp866, Wdfy1, Gbx2, Gtf2h3, Pfdn5, Ezh1, Tmem221, Hoxa2, 4930503L19Rik, Ago1, Tuba4a, Ptp4a1, Mettl28, Reep6, St6gal1,
Chrna9, Cyth1, Tdrd5, Galr2, Hdgfl2, Slc7a8, Erv3, Acot7, Pdk1, Ufsp2, Prss38, Ryr3, Or2w6, Mylpf, Pglyrp1, Lrrc69, Atg9a, Sirt6, Xrcc2, Ier3ip1, Il17a, Csf2rb2, Fam163a, Mrpl33, Gclm,
Smyd1, Htr2b, Bgn, Pdgfd, Ednra, Acvr1b, Ocln, Syt9, A730049H05Rik, Gm9978, Aldh5a1, Gpr135, Fkbp8, H2ac6, Cyp27b1, Kif5b, Gm4861, Cav2, Tfrc, Rundc3b, 4933430I17Rik, Thbs1, Lrrc74b, Chil4, Tex15,
Mrpl44, Sh3bp5l, Ush1c, Ccdc38, Ybey, Fbxo3, Pheta1, Tceal9, E2f7, Ntaq1, Mllt1, Xcr1, Alpk1, Gm28557, Camk1d, Igkj1, Dctn2, Glb1, Gm1110, Tef, Cgref1, Mrs2, Ston2, Rars1, Rgs14,
Snapc4, Susd6, Medag, Asnsd1, Prlr, Amotl2, Prrc2b, Sfxn2, Tfec, Stpg2, Zfp53, Rabac1, Ap4e1, Mtnd5, Tmem39a, Rpia, Rab7b, Lrfn5, Btbd16, Mc1r, Mlkl, Ces2e, Psmd11, Rfesd, Dpyd,
Csde1, Aven, Heatr3, Catip, Oscar, Phf14, Tjp2, Hemk1, Dstn, Rfxap, Pigf, Dctn3, Tmem201, Tut4, Gbx1, Mccc1, Sytl1, Krt1, Cyp11b1, Trpv1, Clpp, Gcgr, Rplp1, Larp1b, Optn,
Eeig1, Ctbp1, Cd59a, Nkx3-1, Plac8, Etnk1, Pafah1b3, Htr4, Psmb1, Atad5, Igf2bp3, Vps33a, Mtmr2, Lhx6, Dst, Mfng, Faap20, E2f6, Exoc6, Mmd, Mpdu1, Eif2b5, Ces2h, Ercc8, Tacc3,
Rps6ka3, Ptpru, Fsd1l, Mid1ip1, Lamb1, Pum3, Htra1, Sanbr, Trdj1, Glipr1, Lgmn, Gip, Pank4, Dnlz, Zfp830, Repin1, Ahcy, Or51a25, Ggt1, Lhfpl3, Grip2, Fus, Mars1, Cldn12, D830039M14Rik,
Hnrnpu, Prss16, Cracr2a, Mcee, Itpripl1, Mex3d, Egr2, Man1a2, Pcdhb21, Or2v2, Nbl1, Pik3r6, Cd82, Gcc1, Brd3, Itgb3, Trpc3, Exog, Ctla2a, Slc25a5, Ccdc149, Liph, Otulin, Etv2, Trpa1,
Lrrc42, Swsap1, Nckap1, Tle2, Nptn, Pxn, Cenpu, Prrt2, Pinx1, Dctn1, Ankra2, Cdr2l, Kbtbd11, Utp14a, Dido1, Zfp383, Zranb2, Lrit1, Gm11992, Zfp92, Zbtb8os, Chd4, Kcna6, Tmem177, Gm10160,
Ints2, Klk8, Unk, Rnf146, Arg2, Ugt1a2, Zc3h13, Mmp13, Kcnk12, Plpp1, Psme4, Ropn1l, Atl2, Atp11c, Dock5, Ubxn7, Polr3b, Ercc5, Actr5, Nsun4, Nfkb2, Ube3d, Josd1, Alcam, H2ax,
Epha3, Ivns1abp, Plekhg2, Gm28051, Plpp6, Tmtc1, Pierce2, Klk15, Rabep2, Pym1, Zfp853, Psmc1, Mafa, Acot2, Cfh, Trim21, Pnrc2, Acat3, Sirpa, Cops2, Sp9, Rbks, Elmod2, Map3k12, Mtf2,
1700064H15Rik, Slc6a15, Vmn1r213, Rnf183, Arpc3, Gpnmb, Cyp3a25, Cyb561a3, Nt5c3, Btg2, Ankrd35, Ifnz, Zfp771, Chchd2, Slc25a35, Errfi1, Oxsm, Sri, Trim62, Zswim9, Iqce, Psmc3, Nfya, Ass1, Or5p66,
Smc1a, Palb2, Ankrd13c, Foxo1, Uba1, Pknox1, Senp6, Pank3, Rtn4r, Hipk3, Mta2, Cd3g, Pkia, Zfp362, Sir2l1, Fam169b, Btn2a2, Atp6v1e1, Tmem219, Fmn1, Uxt, Cd247, Tmem167b, Rps5, Tmem44,
Ganab, Lasp1, Txlna, P3h4, Clic5, Cbx2, Heca, Or1e17, Plekhg3, Ift140, Sbf1, Hhipl1, Tnfsf9, Slc6a4, Esyt1, Exoc8, Fbxo30, Ecel1, Fabp3, Oaz2, Tmem270, Slc4a1ap, Ggact, Il10rb, Hmgn5,
Pip4k2a, Trip4, Isoc2b, Pcp4l1, Lrrc61, Fam219a, Gdpd3, Mark4, Zscan2, Uchl1, Cox4i1, Acat2, Mtm1, Mrpl43, Tesk2, Otop2, Scn4b, Rmc1, Gopc, Dennd2a, Atp5pd, Pdzd4, Fam114a1, B4galnt1, Smim14,
Birc3, Faap100, H2bc4, Morc4, Ovgp1, Ssc5d, Clnk, Rnf19a, Slc25a2, Ascc3, Def8, Arhgap42, Cd72, Efna1, Nr4a2, Tub, Fgf14, Cdh23, Rad23a, Trpv4, Serpine1, Frs2, Pmvk, Zc3hc1, 6330409D20Rik,
Cers4, Sh2d6, Tff1, Wwp1, Sh3bgrl3, I0C0044D17Rik, Pals2, Fam221a, Nhlrc2, Kat2a, Zc3hav1l, Ccdc169, Ppp1r11, Adh4, Cmtm8, Rrn3, Emg1, 1810062G17Rik, Tmem38a, Asphd1, Rnf169, Slc43a1, Ggt7, Rps16, Crb3,
Cdc42ep5, Fam3c, Rnase12, Fanci, Slc18a1, Rac3, Med1, Mmp17, Ndc80, Phlda3, Dph7, Bfsp2, Samsn1, Dnajb4, Ccdc17, Cmip, Atg2a, Plxna3, Ovol2, Plekhb1, Fgl2, Wfdc9, Acot12, Or52b1, Igkv1-135,
Mrgprb2, Gnat2, Grtp1, Megf8, Gm10800, Zrsr2, Cacfd1, Cd300lb, Gtf2f2, Gm43720, Mroh5, Tmco4, Ttll1, Ipo8, Kiz, Gstp2, Nipsnap3a, Itch, Rpusd2, Nmnat3, Myo1e, Slc5a6, Leap2, Ces2f, Slc16a7,
Ssr1, Pea15a, Unc5c, Phb1, Kdsr, Zkscan5, Gimap4, Eno4, Wdr72, Zfp850, Tox2, Rgs3, Cbx8, Poglut2, Prkag1, Aagab, Tmem120a, Gbp4, Cabin1, Hrh4, Whrn, Efemp2, Sigirr, Cldn34c1, Kat7,
Ncaph2, Arl13b, Zfp78, Mtmr12, Samd10, Fam167a, Samd5, Fga, Lrrc18, Tmt1b, Cox17, Lmbr1l, Maf, A930009A15Rik, Cnnm4, Fan1, Ighv8-5, Ccdc110, Pitpnc1, Pygo1, Ehd1, Gnai3, Agpat2, Smg8, Zfp808,
Ndufaf6, Fabp1, Fam241a, Ap2s1, Spr, Psmg1, Rbak, Apoa1, Jph1, Ypel1, Cox11, Hacd2, Gdpd2, Snx19, Scmh1, Fzd6, Zfp777, Hyal5, Ripor1, Pan3, Bin3, Zfp57, Alkal1, Ubtd2, Serpinb7,
Glb1l, Csnk2a2ip, St3gal3, Zfp36, Csf3, Rrs1, Dclre1c, Echdc2, Hars1, Rwdd4a, F13a1, Ccnc, Abcc3, Daxx, Pradc1, Mfap1a, Tesk1, Psme2, Tbcel, Tnrc6a, Otogl, Alpl, Tnfrsf23, Rpl22l1, Cd9,
B3gnt6, 1700069L16Rik, 1810049J17Rik, Aurkb, Spats2l, Afap1l1, Nmnat2, Lrrc4, Fbxo38, Lair1, Fgd6, Cacul1, Rap1a, S100a11, Cr1l, Ltc4s, Radil, Pgm2, Gja5, Slc12a3, Pir, Hspbp1, Rasal2, Chia1, Naga,
Apbb1ip, Gm20521, Kntc1, Oit3, Plpbp, Tmt1a3, Meiob, Bbip1, Igtp, Ccdc117, Dbndd1, Cryzl2, Evc, Gm13278, Retreg3, Itga10, Wdr3, Hadh, Immp1l, Ndufc1, Add3, Arvcf, Tsc22d4, AB124611, Il1r1,
Tyms, Dcaf10, Nsun3, Uqcc5, Macrod1, Snrpd2, Ttc32, Tmem108, Ropn1, Elapor1, Zfp1003, Tprg1l, Klra17, S100a14, Mdm2, Rassf8, Axin2, Gatad1, Wdr4, Ddb1, Mbnl2, Gm6871, Eif2s3x, Rabl6, Foxd2,
Zfp511, Adgrl1, Lyrm1, Zdhhc6, Tspan8, Ifi206, Fam98b, Ppard, Hp, Tspan12, Fnip1, Cnksr1, Lyn, Ggcx, Dnttip2, Mns1, Mrfap1, Arhgap4, Pax3, Wtip, Mpl, Dlc1, H1f10, Tmem63c, Slc25a43,
Gm20503, Nos1, Vegfa, Sec24c, Rerg, Lrrc8c, Pygm, Amhr2, Cpne2, Thoc6, Zfp768, Htr7, Tfe3, Abhd11, Lmod3, Adamtsl4, Zfp35, Mex3b, Bloc1s6, Zfp712, Hbq1a, Uqcc3, Gpr3, Prxl2c, Ddx24,
Armc5, Cul9, Prpf31, Marchf7, Lca5, Nostrin, Kctd11, Ank3, Treh, Zkscan14, Nfyc, Anapc7, Pabpn1, Plch1, Ogfod1, Brca1, 4930558K02Rik, Aggf1, Tgm3, Sptssa, Dpf2, Metap2, Spry1, Cgnl1, Atp2b1,
Heyl, Mlxip, Zfp354b, Chuk, Uhrf2, Map6, Gabpb1, Smim10l2a, Exph5, Sh3bp2, Ttf2, Cfap300, Slc39a3, Bloc1s5, Dmrta2, Mlf1, Map2k7, Rhog, Ampd3, Psme3, Agpat5, Gbp9, Rfc4, Zfp395, Zfp677,
Trem3, Dmrt3, Dcaf11, Fcrl1, Zbtb25, Ldlr, Coro1a, Snx33, Nusap1, Ttc13, Camk2g, Pnkd, Or5b113, Tmem89, Loxl4, Micall2, Zfp637, Surf6, Cpne5, Baz1a, Enah, Khdrbs1, Chad, Ceacam13, Lrrc45,
Plekhg4, Pth, Zfp37, Mxd1, 1700020L13Rik, Morn5, Tnip2, Ankrd53, Ltbp2, Jade2, Ezhip, Hspb6, Ap1b1, Zfp114, Tex35, Begain, Wdr45b, Pgap6, Phldb3, Bbs5, Ccdc196, Zfp280d, Ip6k3, Snrpc, Dgkh,
Nkg7, Or10d5, Eya1, Supt3, Hmgcl, Hebp2, Msh5, Optc, Insrr, Iscu, Prcp, Atox1, Zfp786, Pdzph1, Mrgprx2, Gm10190, Cdk15, Pou2f1, Pcbp3, Ccdc68, Rpl10, Pitpnb, Sema3a, Gm26602, Agps,
Camta1, Slc6a2, Odf4, Ccdc181, Katna1, Slx9, Spg11, Cd37, Ddx21, Slc14a1, St3gal4, Zfp944, Avl9, Ptpdc1, Adh1, Actl6a, Stox1, Gcc2, Wdr91, Lhx1, Ppl, Dnajc15, Dipk1c, Ncoa1, Rbm3,
Dlx2, Ins1, Isca2, Rasal3, Adamts7, Ppm1f, Naca, Tubgcp2, Kxd1, Tnfrsf19, Tbc1d9, Pak5, Nme9, Fn1, Zfp472, Herc1, Banf1, Marchf4, Tnfrsf22, Gzmc, Akap8, Or52z13, Adgrb1, Ephb3, Trappc6a,
Fam174a, Stau2, Mxd4, H2ac15, Dpp8, Rfwd3, Tmem160, Prss48, Eva1b, Sapcd2, Entpd2, Cfap126, Tifab, Zfp367, Umad1, Atad2, Satb2, Klhdc4, Arhgef10, Lratd2, Hoxc13, Gm38392, Uncx, Tmeff2, Garin2,
Mrgpra6, Dbndd2, Stbd1, Esr2, Trim27, Snapc3, Tnip3, Acsl4, Zc3h12a, Zfp341, Ikbkb, Otud5, Tent5c, Rxrb, Atp8b1, Frrs1l, Ccdc92, Cdk13, Rab5c, Srsf10, Cstdc6, Gng10, Mmrn1, Nfib, Fam227a,
Borcs6, Eef1akmt2, Afg3l1, Slc30a9, Efcab9, Bacc1, Zfp691, Slc22a23, Tcp11l2, Oat, Rpl10a, Krt72, Slc2a9, Rad54b, Tnfrsf1a, Arhgef26, Wnt3, Gpr108, Zpbp2, Pxmp4, Dnase2b, Rbm42, Trpc7, Rnft1, Tymp,
Kansl1l, Psg28, Ifna4, Ptbp2, Hsbp1, Zfp638, Tnfrsf11a, Thoc1, Ndrg4, Stk16, Ccr3, Epha2, Eme1, Dnmt3b, Hoxd13, Cep120, Ddx17, Asb8, Hmox2, Chaf1b, Elfn2, Clcn4, Syk, Gm11149, Fam53c,
C2cd2, Gpr87, Gstp3, Phax, Rack1, Mmgt1, Plod3, Gm27021, Nub1, Gm3604, Trmt10b, Rab38, Cox7c, Esp36, Dap, Zfp697, 2310061I04Rik, Wasf2, Exo5, Dlgap4, Th, Nudcd1, D430019H16Rik, Afmid, Cnot3,
Tlr4, Wdsub1, Ankrd22, Aopep, Ldlrad4, Plod1, Cpn2, Map2k5, Kcnk2, Tmem237, Gm826, Aqp6, Rad9b, Tssk3, Rnf207, Baat, Nup54, Dhx38, Ctnna2, Sox18, Akt3, Trmt5, Pkd1l2, Fmod, Slc6a17,
Tstd3, Cmc1, Tbx3, Ccnjl, Fuca2, Clk4, Cnot6, Oas1c, Ubac2, Uqcrc1, Cep128, Pacrgl, Msc, Slc9a8, Slc25a46, Ptpn12, Plaat5, Foxa2, Emp3, Wfdc15b, Galnt4, Dzank1, Gm12887, Slc51a, Gabre,
Zfp90, Lrrfip1, Bcl2l12, Samd3, Hmgxb4, Cav1, Grsf1, Atn1, Eprs1, Ptgr1, Kif5c, Ccdc179, Mamld1, Zcchc24, Tmem158, St18, Fuz, Gm10801, Zfp429, Slc52a3, Dhrs4, Foxi3, Mthfsl, Txlnb, Tbc1d15,
F11, Crocc, Lrp3, Celf2, Dhx15, Nek11, Cnot2, Fsip1, Nuak2, Ces2a, Hrg, Zfp267, Lhfpl7, Med12, Trim32, Abcg5, Herpud2, Nsa2, Kdelr2, Grm2, Smu1, Prpf8, Psme1, Eif2b1, Rbms2,
Crat, Gmps, Rab13, Golph3, Filip1l, Clasp1, Pkd2, Tusc2, Nrip2, Nme7, Dgcr6, Tap1, Arl16, 2610021A01Rik, Mef2b, Mix23, Dtx3, Sec24b, H2-M3, Tcp11l1, Slc11a2, Tnf, Frs3, Psmb4, Abtb1,
Nol4l, B4galt3, Cilk1, Edn2, Lcor, Inpp1, Ikzf3, Sdhd, Nckap5l, Dna2, Ctnnb1, Tnni1, Npc2, Thrsp, Crlf3, Hrob, Tmem259, Zcrb1, Zfp334, Dscam, Lama1, Mgat4c, Cptp, Csf1, Prm2,
Aldh8a1, Gpd1, Krt5, Pdlim3, Ggta1, Tvp23a, Fezf1, Zfp655, Cand1, Exosc8, Rpl22, Alg11, Zfp110, Fxr2, Atxn1l, Tinagl1, Entrep3, Trdv5, Dld, Bahd1, Acot11, Gm20489, Igkv3-1, Pirb, Rps27a,
H2ac18, Hdac11, Flad1, Zp3r, Cimap1c, Il12rb1, Gm20431, Btbd10, Wdr47, Rad51d, 1700056E22Rik, Mcoln1, Prrg4, Trip10, Fbxo28, Dync2i1, Pygb, Ncald, Sik1, Kcnh2, Tpm3, Tlk1, Clspn, F2r, Vps25,
Igsf11, Zfp598, Sik3, Uggt1, Ttc21b, Mapkbp1, Sdhaf2, Nat8f3, Traf3, Colq, Gnpat, Cpa1, Tm4sf5, Nup42, Slc18a2, Nudt13, Rfc3, Tcf23, Esrrg, Lamtor3, Hp1bp3, Upb1, Il34, Pcmtd2, Pnck,
Chi3l1, Ubl7, Tmc5, Bad, Zfp426, Slc4a8, Cln5, Prrt4, Hirip3, Pcdh8, Hgs, Rpp25, Tmprss11e, Hnrnpll, Pafah2, Siva1, Creb3l2, Gpr119, Aamp, Kcnt1, Cyp1b1, Kif1a, Laptm5, Prrg2, Erbb2,
Or10ad1c, Coa6, Hspa2, Adamts12, Ahsg, Tcam1, Ccdc71l, Ncapg2, Ep400, Rras, Pbx3, Wbp4, Slc27a4, Bod1, Asic2, Fbxo17, Use1, Mzt2, Rpl36, Selenot, Ighv1-42, Pomk, Dcph1, Smim1, Cdh11,
Psph, Ncbp1, Prickle2, Etfa, Tbca, Slc38a10, Chrna4, Arx, Gm13090, Rbfa, Foxj1, Myo9a, Nup133, Mrnip, Nkain4, Rpl30, Tiprl, Psap, Vti1a, Alox5ap, Cfp, Nup50, Sec11a, Ppfia1, Klf14,
Pkd1l1, Zfp287, Galnt2, Abhd15, Trp53inp2, Hcfc2, Gale, Usp5, Naf1, Svs4, Evc2, Adap1, Sprr2h, Gm29094, Csrnp3, Kifc2, Fam124b, Nrbp2, Yeats4, Olfml2b, Asic3, Irgq, Spdl1, Klhdc10, Gal3st4,
Ubl3, Eif1a, Myl12a, Palld, Rassf6, Ddit4, Rbpj, Btbd19, Rdh11, Dtl, Pramel12, Idh3a, Top2b, Uqcrq, Ccdc170, Adam17, Prss55, Srp9, Ccm2, Cd164l2, Dok7, Psmd1, Inhca, Cdh6, Clec7a,
3110018I06Rik, Tmem263, Cnbp, Psmf1, Pitpna, Ndufab1, Bckdhb, Nectin4, Prdm2, Mettl13, Snx12, Cd80, Adgrg1, Ssr3, Cdk2, Ppp5c, Pold1, Arf2, Tmprss11a, Tradd, Scube1, Raph1, Msh2, Atg5, Chd1,
Ric8b, Ighv1-82, Pdx1, Acmsd, Rab3gap2, Frzb, Zfp933, Aldh1a3, Rhobtb3, Zfp180, Tmem217, Gm21750, Pudp, Aox1, Tdpoz3, Mgat2
